Phenotype: decreased subcutaneous adipose tissue amount
Species: Mus musculus
Database: Mouse Genome Informatics, Mammalian Phenotype annotations of single-gene genotypes
Description: reduction in amount of adipose tissue beneath the skin
Identifier: MP:0008844
Synonyms: reduced subcutaneous adipose tissue amount
Parent terms: is a abnormal subcutaneous adipose tissue amount

Genes whose perturbation gives this phenotype (95):
- Acacb (acetyl-Coenzyme A carboxylase beta): Acacb<tm1Sjw>/Acacb<tm1Sjw> PMID:11283375
- Adamts17 (ADAM metallopeptidase with thrombospondin type 1 motif 17): Adamts17<tm1.2Taks>/Adamts17<tm1.2Taks> PMID:31201465
- Aktip (AKT interacting protein): Aktip<tm1a(EUCOMM)Hmgu>/Aktip<tm1a(EUCOMM)Hmgu> PMID:29635765
- Alkal2 (ALK and LTK ligand 2): Alkal2<tm1Schl>/Alkal2<tm1Schl> PMID:35412887; Alkal2<tm1a(EUCOMM)Hmgu>/Alkal2<tm1a(EUCOMM)Hmgu> PMID:35412887
- Angptl2 (angiopoietin-like 2): Angptl2<tm1Yo>/Angptl2<tm1Yo> PMID:19723494
- Ap1s2 (adaptor-related protein complex 1, sigma 2 subunit): Ap1s2<tm1Pschu>/Ap1s2<tm1Pschu> PMID:24928897; Ap1s2<tm1Pschu>/Y PMID:24928897
- Arhgap5 (Rho GTPase activating protein 5): Arhgap5<tm1Jset>/Arhgap5<tm1Jset> PMID:12705864
- Arv1 (ARV1 homolog, fatty acid homeostasis modulator): Arv1<tm1.2Radr>/Arv1<tm1.2Radr> PMID:26479315
- Atm (ataxia telangiectasia mutated): Atm<tm1Pmc>/Atm<tm1Pmc> PMID:25683718
- B4galt1 (UDP-Gal:betaGlcNAc beta 1,4- galactosyltransferase, polypeptide 1): B4galt1<tm1Shur>/B4galt1<tm1Shur> PMID:9013935
- Bag3 (BCL2-associated athanogene 3): Bag3<tm1.1Jhl>/Bag3<tm1.1Jhl> PMID:18840758
- Bmal1 (basic helix-loop-helix ARNT like 1): Bmal1<tm1Bra>/Bmal1<tm1Bra> PMID:16847346
- Brca1 (breast cancer 1, early onset): Brca1<tm5.1Cxd>/Brca1<tm5.1Cxd> PMID:19996295
- Bscl2 (BSCL2 lipid droplet biogenesis associated, seipin): Bscl2<tm1.2Gliu>/Bscl2<tm1.2Gliu> PMID:21551454; Bscl2<tm1.1Lchan>/Bscl2<tm1.1Lchan> PMID:22269949
- Bub1b (BUB1B, mitotic checkpoint serine/threonine kinase): Bub1b<tm1Jvd>/Bub1b<tm1Jvd> PMID:15208629; Bub1b<tm2.1Jvd>/Bub1b<+> PMID:23300461
- C1qtnf1 (C1q and tumor necrosis factor related protein 1): C1qtnf1<tm1Lex>/C1qtnf1<tm1Lex> PMID:27555298
- Cav1 (caveolin 1, caveolae protein): Cav1<tm1Mls>/Cav1<tm1Mls> PMID:11739396
- Cby1 (chibby family member 1, beta catenin antagonist): Cby1<tm1Ktkm>/Cby1<tm1Ktkm> PMID:19364920
- Ccdc3 (coiled-coil domain containing 3): Ccdc3<tm1Ish>/Ccdc3<tm1Ish> PMID:25605713
- Ccdc92 (coiled-coil domain containing 92): Ccdc92<tm1a(KOMP)Mbp>/Ccdc92<tm1a(KOMP)Mbp> PMID:36594018
- Cdkal1 (CDK5 regulatory subunit associated protein 1-like 1): Cdkal1<Gt(6062)Tgen>/Cdkal1<Gt(6062)Tgen> PMID:23173044
- Chd2 (chromodomain helicase DNA binding protein 2): Chd2<Gt(RRBO46)Byg>/Chd2<+> PMID:18386809
- Cidec (cell death-inducing DFFA-like effector c): Cidec<tm1Pli>/Cidec<tm1Pli> PMID:18682832; Cidec<tm1Maka>/Cidec<tm1Maka> PMID:18654663
- Cisd2 (CDGSH iron sulfur domain 2): Cisd2<tm1Tfts>/Cisd2<tm1Tfts> PMID:19451219
- Cnot3 (CCR4-NOT transcription complex, subunit 3): Cnot3<tm1.1Tya>/Cnot3<+> PMID:21897366
- Cnot6l (CCR4-NOT transcription complex, subunit 6-like): Cnot6l<tm1Tya>/Cnot6l<tm1Tya> PMID:30926667
- Col5a3 (collagen, type V, alpha 3): Col5a3<tm1Dgr>/Col5a3<tm1Dgr> PMID:21293061
- Dgat2 (diacylglycerol O-acyltransferase 2): Dgat2<tm1Lex>/Dgat2<tm1Lex>
- Dhcr24 (24-dehydrocholesterol reductase): Dhcr24<tm1Lex>/Dhcr24<tm1Lex> PMID:14684813
- Dsg3 (desmoglein 3): Dsg3<sqk>/Dsg3<sqk> PMID:25542773
- Dsg4 (desmoglein 4): Dsg4<lah-J>/Dsg4<lah-J> PMID:10839719
- Ebf1 (early B cell factor 1): Ebf1<tm1Rug>/Ebf1<tm1Rug> PMID:19130908
- Efemp1 (epidermal growth factor-containing fibulin-like extracellular matrix protein 1): Efemp1<tm2Lmar>/Efemp1<tm2Lmar> PMID:17872905
- Ercc1 (excision repair cross-complementing rodent repair deficiency, complementation group 1): Ercc1<tm2Jhjh>/Ercc1<tm2Jhjh> PMID:9197240
- Fabp5 (fatty acid binding protein 5, epidermal): Fabp5<tm1Hota>/Fabp5<tm1Hota> PMID:12540600
- Fbn1 (fibrillin 1): Fbn1<tm3.2Lysa>/Fbn1<tm3.2Lysa> PMID:22242013; Fbn1<tm3.2Lysa>/Fbn1<+> PMID:22242013; Fbn1<tm2.1Hcd>/Fbn1<+> PMID:24107997; 1 more
- Fmo5 (flavin containing monooxygenase 5): Fmo5<tm1Eshe>/Fmo5<tm1Eshe> PMID:26049045
- Gatm (glycine amidinotransferase (L-arginine:glycine amidinotransferase)): Gatm<tm1.1Isb>/Gatm<tm1.1Isb> PMID:23026748
- Gcgr (glucagon receptor): Gcgr<tm1Jcp>/Gcgr<tm1Jcp> PMID:21853126
- Gip (gastric inhibitory polypeptide): Gip<tm1Nina>/Gip<tm1Nina> PMID:31977316
- Hat1 (histone aminotransferase 1): Hat1<tm1.1Mrpa>/Hat1<+> PMID:31290578
- Hells (helicase, lymphoid specific): Hells<tm1Rarc>/Hells<tm1Rarc> PMID:15105378
- Igf2bp2 (insulin-like growth factor 2 mRNA binding protein 2): Igf2bp2<tm1Mini>/Igf2bp2<tm1Mini> PMID:25863250
- Ins2 (insulin II): Ins2<Akita>/Ins2<+> PMID:16604193
- Itprid2 (ITPR interacting domain containing 2): Itprid2<tm1Sawa>/Itprid2<tm1Sawa> PMID:19156225
- Kcnj11 (potassium inwardly rectifying channel, subfamily J, member 11): Kcnj11<tm1Sse>/Kcnj11<tm1Sse> PMID:20074528
- Kl (klotho): Kl<kl>/Kl<kl> PMID:9363890; Kl<ecalc1>/Kl<ecalc1> PMID:25860694
- Krt71 (keratin 71): Krt71<Ca-Rin>/? PMID:14573483
- Lbr (lamin B receptor): Lbr<Gt(XE569)Byg>/Lbr<Gt(XE569)Byg> PMID:18621876
- Lipa (lipase A, lysosomal acid type): Lipa<tm1Hodu>/Lipa<tm1Hodu> PMID:11290820
- Lipe (lipase E, hormone sensitive type): Lipe<tm1Land>/Lipe<tm1Land> PMID:18335062
- Lmna (lamin A): Lmna<tm1Lgf>/Lmna<+> PMID:16862216; Lmna<tm3Lgf>/Lmna<tm3Lgf> PMID:18769635; Lmna<Dhe>/Lmna<Dhe> PMID:20376364; 3 more
- Lncpint (long non-protein coding RNA, Trp53 induced transcript): Lncpint<tm1Vlcg>/Lncpint<tm1Vlcg> PMID:25909911
- Lypd3 (Ly6/Plaur domain containing 3): Lypd3<tm1(KOMP)Vlcg>/Lypd3<tm1(KOMP)Vlcg> PMID:27169360
- Maf1 (MAF1 homolog, negative regulator of RNA polymerase III): Maf1<tm1.1Lnh>/Maf1<tm1.1Lnh> PMID:25934505
- Mapk8 (mitogen-activated protein kinase 8): Mapk8<tm1Wag>/Mapk8<tm1Wag> PMID:12447443
- Mbd5 (methyl-CpG binding domain protein 5): Mbd5<tm1.2Gxu>/Mbd5<tm1.2Gxu> PMID:23077600
- Mir378a (microRNA 378a): Mir378a<tm1.1Eno>/Mir378a<tm1.1Eno> PMID:22949648
- Mpv17 (MpV17 mitochondrial inner membrane protein): Mpv17/Mpv17 PMID:18818194
- Mpzl3 (myelin protein zero-like 3): Mpzl3<tm1(KOMP)Mbp>/Mpzl3<tm1(KOMP)Mbp> PMID:24531688
- Mtfmt (mitochondrial methionyl-tRNA formyltransferase): Mtfmt<em1Heb>/Mtfmt<+> PMID:36983072
- Ninj2 (ninjurin 2): Ninj2<em1Cqxu>/Ninj2<em1Cqxu> PMID:36504350
- Pdyn (prodynorphin): Pdyn<tm1(cre)Czer>/Pdyn<tm1(cre)Czer> PMID:17456788
- Pgf (placental growth factor): Pgf<tm1Pec>/Pgf<tm1Pec> PMID:17003333
- Phf2 (PHD finger protein 2): Phf2<tm1.1Yima>/Phf2<tm1.1Yima> PMID:23274892
- Pik3r1 (phosphoinositide-3-kinase regulatory subunit 1): Pik3r1<tm1.1Geno>/Pik3r1<+> PMID:26974159
- Pkp1 (plakophilin 1): Pkp1<tm2d(KOMP)Wtsi>/Pkp1<tm2d(KOMP)Wtsi> PMID:27033150
- Plin1 (perilipin 1): Plin1<tm1Chan>/Plin1<tm1Chan> PMID:11101849; Plin1<tm1Cdl>/Plin1<tm1Cdl> PMID:11371650
- Plin2 (perilipin 2): Plin2<tm1.1Asg>/Plin2<tm1.1Asg> PMID:23402988
- Pnpla7 (patatin-like phospholipase domain containing 7): Pnpla7<tm1.2Murm>/Pnpla7<tm1.2Murm> PMID:36719796
- Polg (polymerase (DNA directed), gamma): Polg<tm1.1Lrsn>/Polg<tm1.1Lrsn> PMID:15164064
- Ppard (peroxisome proliferator activator receptor delta): Ppard<tm1.1Rev>/Ppard<tm1.1Rev> PMID:11756685
- Pparg (peroxisome proliferator activated receptor gamma): Pparg<tm3(tTA)Yba>/Pparg<+> PMID:17921248
- Ptpn11 (protein tyrosine phosphatase, non-receptor type 11): Ptpn11<tm1.1Ics>/Ptpn11<+> PMID:25288766
- Pycr2 (pyrroline-5-carboxylate reductase family, member 2): Pycr2<m1J>/Pycr2<m1J> PMID:33734376
- Rassf9 (Ras association (RalGDS/AF-6) domain family (N-terminal) member 9): Rassf9<Tg(PDLIM7*)2Cml>/Rassf9<Tg(PDLIM7*)2Cml> PMID:21445300
- Rln3 (relaxin 3): Rln3<tm1Lex>/Rln3<tm1Lex> PMID:19416196
- Rps9 (ribosomal protein S9): Rps9<tm1.1Geno>/Rps9<tm1.1Geno> PMID:35235349
- Serpine1 (serine (or cysteine) peptidase inhibitor, clade E, member 1): Serpine1<tm1Mlg>/Serpine1<tm1Mlg> PMID:14747283
- Sertad2 (SERTA domain containing 2): Sertad2<Gt(OST98734)Lex>/Sertad2<Gt(OST98734)Lex> PMID:23291629
- Sh3kbp1 (SH3-domain kinase binding protein 1): Sh3kbp1<tm1Ivdi>/Sh3kbp1<tm1Ivdi> PMID:20551902
- Sh3pxd2b (SH3 and PX domains 2B): Sh3pxd2b<Gt(GST_1527_E5)Lex>/Sh3pxd2b<Gt(GST_1527_E5)Lex> PMID:20137777; Sh3pxd2b<tm1.1Arte>/Sh3pxd2b<tm1.1Arte> PMID:27711054
- Sik3 (SIK family kinase 3): Sik3<tm1Htake>/Sik3<tm1Htake> PMID:22662228
- Sirt6 (sirtuin 6): Sirt6<tm1Fwa>/Sirt6<tm1Fwa> PMID:16439206; Sirt6<tm2.1Cxd>/Sirt6<tm2.1Cxd> PMID:20847051; Sirt6<tm2.2Cxd>/Sirt6<tm2.2Cxd> PMID:20847051; 1 more
- Sirt7 (sirtuin 7): Sirt7<tm1Evbo>/Sirt7<tm1Evbo> PMID:18239138
- Snrk (SNF related kinase): Snrk<tm1Hxu>/Snrk<+> PMID:29298809
- Sqstm1 (sequestosome 1): Sqstm1<tm1Hwl>/Sqstm1<tm1Hwl> PMID:22222206
- Sra1 (steroid receptor RNA activator 1): Sra1<tm1a(EUCOMM)Hmgu>/Sra1<tm1a(EUCOMM)Hmgu> PMID:24675075
- Stim1 (stromal interaction molecule 1): Stim1<tm3Ics>/Stim1<+> PMID:30576443
- Tgfb1 (transforming growth factor, beta 1): Tgfb1<tm1(Tgfb3)Kul>/Tgfb1<tm1(Tgfb3)Kul> PMID:24056369
- Trp53 (transformation related protein 53): Trp53<tm1Ldo>/Trp53<+> PMID:11780111
- Trpv1 (transient receptor potential cation channel, subfamily V, member 1): Trpv1<tm1Jul>/Trpv1<tm1Jul> PMID:18503767
- Twist2 (twist basic helix-loop-helix transcription factor 2): Twist2<tm1(cre)Dor>/Twist2<tm1(cre)Dor> PMID:20691403
- Zfp469 (zinc finger protein 469): Zfp469<em1Chms>/Zfp469<em1Chms> PMID:34368841
- Zmpste24 (zinc metallopeptidase, STE24): Zmpste24<tm1Sgy>/Zmpste24<tm1Sgy> PMID:12235369; Zmpste24<tm1Otin>/Zmpste24<tm1Otin> PMID:20805469
